retinal vasculopathy with cerebral leukodystrophy
Xenopus tropicalis, Alliance of Genome Resources disease annotations

A vascular disease characterized by adult onset of microvascular endotheliopathy resulting in central nervous system degeneration with progressive loss of vision, stroke, motor impairment, and cognitive decline that has material basis in heterozygous mutation in TREX1 on chromosome 3p21.31.

Identifier: DOID:0111567
Synonyms: CRV; hereditary cerebroretinal vasculopathy; retinal vasculopathy and cerebral leukoencephalopathy; retinal vasculopathy with cerebral leukoencephalopathy and systemic manifestations; RVCL; RVCL-S
Parent terms: is a autosomal dominant disease; is a vascular disease; is a retinal disease; is a Hereditary Central Nervous System Demyelinating Diseases
Evidence codes: IEA electronic annotation

Associated genes (1):
- trex2 (three prime repair exonuclease 2): implicated via orthology, IEA based on TREX1 (Hsa)
